Organism: Mus musculus
Source: CellMarker 2.0
Tissue: Tongue
Condition: Oral Squamous Cell Carcinoma

Marker genes (6):
- Dio2 (deiodinase, iodothyronine, type II): experiment (PMID 34759321)
- Ncam1 (neural cell adhesion molecule 1): experiment (PMID 34759321)
- Scn7a (sodium channel, voltage-gated, type VII, alpha): experiment (PMID 34759321)
- Slc1a3 (solute carrier family 1 (glial high affinity glutamate transporter), member 3): experiment (PMID 34759321)
- Slc6a2 (solute carrier family 6 (neurotransmitter transporter, noradrenalin), member 2): experiment (PMID 34759321)
- S100a1 (S100 calcium binding protein A1): reported as S100; experiment (PMID 34759321)

Cell type: Glial cell, Tongue, Oral Squamous Cell Carcinoma
Cell Ontology: CL:0000125
Papers: Dietary palmitic acid promotes a prometastatic memory via Schwann cells. Nature 2021 (PMID 34759321)
